Organism: Homo sapiens
Source: miEAA, miRPathDB GO Biological process mature

microRNAs (70):
hsa-miR-185-5p hsa-miR-15a-5p hsa-miR-153-3p hsa-miR-183-5p hsa-miR-196b-5p hsa-miR-21-5p hsa-miR-223-3p hsa-miR-378f hsa-miR-195-5p hsa-miR-429 hsa-miR-199a-5p hsa-miR-29b-3p hsa-miR-19a-3p hsa-miR-378d hsa-miR-146a-5p hsa-miR-155-5p hsa-miR-452-5p hsa-miR-145-5p hsa-miR-29a-3p hsa-miR-187-3p hsa-miR-451a hsa-miR-4262 hsa-miR-148a-3p hsa-miR-181c-5p hsa-miR-27a-3p
hsa-miR-378h hsa-miR-22-3p hsa-miR-6838-5p hsa-miR-424-5p hsa-miR-218-5p hsa-miR-200c-3p hsa-miR-107 hsa-miR-378i hsa-miR-518c-3p hsa-miR-376c-3p hsa-miR-106a-5p hsa-miR-378c hsa-miR-139-5p hsa-miR-101-3p hsa-miR-205-5p hsa-miR-126-3p hsa-miR-744-5p hsa-miR-125a-5p hsa-miR-203a-3p hsa-miR-200b-3p hsa-miR-378a-3p hsa-miR-625-3p hsa-miR-378b hsa-miR-26a-5p hsa-miR-181b-5p
hsa-miR-495-3p hsa-miR-184 hsa-miR-378e hsa-miR-128-3p hsa-miR-125b-5p hsa-miR-18a-5p hsa-miR-224-5p hsa-miR-181d-5p hsa-miR-143-3p hsa-miR-422a hsa-miR-199a-3p hsa-miR-1-3p hsa-miR-27b-3p hsa-miR-15b-5p hsa-miR-135a-5p hsa-miR-181a-5p hsa-miR-16-5p hsa-miR-497-5p hsa-miR-186-5p hsa-miR-19b-3p

microRNA set: peptidyl-serine phosphorylation
